microRNA set: microtubule binding (GO:0008017)
Species: Rattus norvegicus
Database: miEAA, GO Annotations indirect mature

microRNAs (11):
rno-miR-222-3p rno-miR-206-3p rno-miR-17-5p rno-miR-26a-5p rno-miR-221-3p rno-miR-139-5p rno-miR-181d-3p rno-miR-140-3p rno-miR-24-3p rno-miR-34a-3p rno-miR-21-5p
